MYB57 binding targets (part 1 of 2)
Arabidopsis thaliana, Plant Cistrome DAP-seq (O'Malley et al. 2016)

Family: MYB
Product: myb domain protein 57
GEO sample: GSM1925458
Assay: DAP-seq on native, methylated leaf genomic DNA
Peaks: 12403
Target rule: peak summit from 1,000 bp upstream to 200 bp downstream of the gene start

Genes with a peak near their start (4141):
AT5G05140, AT1G09460, CRK25, AT1G67250, AT3G45560, EXPB1, MIOX1, AT5G47600, PUP16, IDL1, AT5G35370, AT1G78922, scpl48, AT1G34418, AT5G56369, PPa2, TBL31, STP6, AT5G55010, AGL66, AT4G20040, AT4G35810, AKR2B, YUC9, AT5G40540,
AT3G46750, EMB2024, AT5G07850, AT3G05640, AT1G15002, DABB1, AT5G37870, AT1G19485, AT3G50290, AT5G27370, AT4G21640, AT1G65020, AT5G14495, POLH, TIM13, AT3G06142, AT1G56150, AT4G10507, KAB1, ASE1, EMB3147, IMD2, MAP70-4, ATL8, DEK1,
AT3G43402, AGP13, AT4G31320, AT2G14710, PGSIP5, AT2G04235, AT3G46150, AT1G75600, G3Pp3, AT4G23090, MSRB3, AT2G32850, AT5G65207, MIR866, CLPP4, AT1G45248, PUM2, TAAC, UTR6, AT2G37478, AT4G01330, SAM-2, AT1G15730, AT5G40190, AP19,
ATRPAC42, AT3G57580, GPP1, AT3G17365, AT5G35945, DSK2, Mfl1, HB23, AT3G26085, GATL5, AT5G60090, AT1G78450, AT5G05790, AT3G60260, AT4G22520, AT3G27884, AT2G04865, AT2G17525, AT5G10660, MEE26, AT5G64110, AT4G15820, WRKY45, AT4G14103, AT5G04885,
AT5G07475, AT2G28920, AT1G49952, AT4G18150, YSL3, AT4G13130, AT3G53220, SHM7, AT5G63270, AT3G15760, AT4G31620, PNC2, AT1G49740, AT1G68250, AT5G08540, WRKY60, AT1G75290, AT1G03545, AT2G36430, AT5G24810, FATB, PSL4, AT1G04230, MIND, AT1G16225,
TERT, MEO, NRP1, AT3G61720, AT2G42060, AT1G51250, AT1G19140, AT1G34360, AT3G08630, AT3G07640, AT3G11325, LBD35, AT4G20190, AT4G33170, AT1G61060, SYN4, AT3G09540, TAFII21, AT5G12360, AT1G64235, GTB1, AT3G17570, AS2, GLX2-1, HIT3,
NOI, AT1G07460, AT2G25280, AT1G08800, AT4G13590, LPR1, U6acat, AT2G21570, AT1G65560, AT2G33710, EMB2759, AT4G30680, CRK34, NSL1, AT2G30620, AT2G43261, AT5G11580, GH9C3, ATG12A, ACT7, AT1G12500, PFD3, AT5G01720, AT2G28790, AT5G57650,
IRE1-1, AT3G59200, FRO2, MCM9, AT2G30985, AT5G35120, AT3G05470, AT3G02555, AT1G15140, AT1G48160, OHP2, AT3G51325, AT3G27550, FMN/FHY, AT5G06450, AT4G13500, AT5G14150, SCRL27, PTR1, RALFL24, PTR5, AT1G21530, AT2G31730, AHP1, AT3G27835,
EXO70F1, AT1G12760, LCR45, AT5G03250, AT4G19920, BGLU18, AT1G35170, SK4, GH9A3, AT3G52170, AT1G61900, AT4G17440, RABE1c, AT5G37474, AT5G38750, AT2G34800, AT1G30290, FUR1, AT1G76270, JMT, AT2G35580, AT1G15165, CPK31, AT1G28120, AT5G61300,
AT3G29180, AT4G25090, NBR1, AT3G05160, AT5G49040, TOP1ALPHA, AT3G01961, ULT2, AT5G24610, TGA3, ATMDAR2, PRR1, AT2G20050, AMI1, EMB2775, AT4G01410, AT3G08890, AT5G10950, AT5G60710, AT2G44660, AT3G49307, AT1G77670, AT2G41475, AT4G14450, LGT5,
AT1G66245, AT2G04280, AT3G46340, AT3G52360, EMB1144, AGL49, NS2, CSDP1, AT1G11200, AT5G54890, HB34, APC4, AT4G21650, BME3, RABA4D, AT4G19370, AT1G36990, WPP1, AT3G09430, AT5G02080, TUA3, AT1G65920, AT3G59730, bHLH115, CLT1,
NAC105, NRT2.3, AT5G25430, AMT1;1, MYB3, USP, GLDP1, AT3G04650, PSRP6, AT4G11393, BZO2H3, AT5G18730, CHX19, AT2G29710, AT4G21926, KAO2, AT3G44810, CYP76C3, TTA1, AT4G24380, MEI1, AT4G25600, CIB1, AT2G23900, AT4G35240,
TSD2, AT1G75710, AT1G65070, AT5G14410, AT5G24080, AT1G10110, AT3G26040, ATU2AF35A, AT5G41740, AT2G28960, AT5G10740, AT3G50764, AT1G77620, AT3G05610, ADF9, SAP18, AT1G20920, CER3, AT4G22560, AT4G05460, ACA11, AT1G72141, CYCA3;3, AT2G33950, AT1G23205,
AT1G73110, AT5G07230, AT3G50230, AT1G23120, MTPB1, AT3G52220, BNS, AT3G48180, AT1G13630, CRK1, AT5G19800, CCP1, CPL2, AT3G02930, CNGC7, ckl3, HSL2, PAP17, AT2G16016, AT3G51400, DYL1, AT5G19485, AT4G03405, AT2G24735, AT5G53380,
AT4G39230, CYP81D1, AT1G06265, AT5G03120, ICK1, IPP2, PRX52, ATG8C, AT3G26140, AT2G40120, XTH19, AT3G46860, AT3G24600, AT5G52160, AT1G71710, MIR164b, MCM4, AT3G13440, AT3G49440, CYP718, PPD5, ABCG16, AT4G40042, AT3G22040, AT1G67020,
TT10, AT5G57830, AT3G61678, AT3G46310, AT2G07687, AT4G38030, FOLB2, DRB3, GDH3, AT3G53294, SYP52, AT3G13510, AT3G27220, AT3G15070, AT1G08040, GBF2, AT5G07020, AT5G57290, IREG2, DCL4, AOC2, CRK19, BAM2, AGO9, AT3G17230,
AT1G01570, AT3G12510, HAI3, AT4G12710, NUDT24, AT4G36515, GDPD3, AT3G26960, AT1G27590, AT1G53330, ABCB28, AT4G13266, SHA, AT3G62988, IBM1, ZEU1, AT1G69570, MIF2, ADF2, AT2G34590, AT3G02420, AT1G15385, AT1G77840, NPSN13, GATA13,
AT1G10020, AT5G14050, LRL1, FRS1, AT2G33510, AT5G50780, AT2G24530, PHB5, AT2G31710, AT1G10440, AT5G15520, BCAT3, AT2G01780, PMT1, AT5G43530, AT5G43540, AT1G56242, AT4G24170, AT1G09665, AT5G53710, AT2G04190, AT4G13790, BIM2, RHS17, AT1G30550,
PRAF1, CMT2, AT1G60230, PGN, TRM10, EC1.4, AT5G50010, AT4G15680, AT5G07571, TOPP2, AT5G19390, RPF1, AT3G04997, AT4G17410, CSA1, AT1G50954, AT3G45710, AT3G54190, AT5G26700, AT4G39470, AT5G54580, PFK3, RTFL14, AT5G05090, TRM14,
PTR6, AT5G64120, ckl7, AT4G36195, AT5G15300, AT2G13950, AT5G17795, HB18, AT5G42770, GALT1, AT1G72950, AT4G28181, NAC076, AT5G25100, AT3G10040, AT2G38304, AT5G21970, NF-YC11, AT1G56700, RWA4, HSP17.6A, AT2G40990, RING1, MPK7, AT5G55210,
DEG12, NAC13, AT4G18670, AT1G72590, AT3G06280, AT5G19700, VAP27-1, UMAMIT27, AT2G01600, RKD1, AT1G29290, AT2G36210, ESC, AT4G01400, GPAT7, AT1G71110, AT3G15770, AT5G23535, AT3G24730, AT1G20420, HMG1, AT1G72010, GAD4, AT1G06645, AT4G21620,
AT5G65540, AT3G29000, NUDT5, AT2G25610, AT5G64816, AT4G39830, YLS2, AT4G39600, GRIK1, AT3G19790, NAC053, AT4G36610, AT1G70150, DEG2, AT1G74060, AT1G07300, AT5G03400, AT1G53930, AT3G26770, AT1G20220, AT1G64610, CEL5, VIM1, VPS45, AT1G23560,
AT5G10525, WRKY36, AT5G08315, AT1G26620, AT5G52770, bHLH071, GAE5, AT5G52380, AT1G24560, AT3G45880, AT2G44310, AT5G59020, MYB6, AT3G22022, AT1G68160, NGA3, AT1G52470, ADR1-L3, AT4G22753, CLE6, BARD1, SFH12, AT5G27238, AT1G23110, AT5G10920,
AT3G48970, COBL1, AER, AT1G18265, HSD2, ABCG33, CIPK23, IAA6, GPDHC1, AT4G19829, SKS1, IPT9, AT3G24670, AGP2, SDG14, EXO70H8, AT5G37200, AT3G23160, AT5G52760, AT1G24130, AT5G27980, AT1G28680, AT5G23240, AT1G43666, AT5G61260,
AT1G64650, AT5G40470, AT1G65810, AT2G14247, AT3G56350, AT3G25577, AT1G10350, REME1, AVP1, ABCB13, AT3G10030, REV1, AT5G19970, AT1G14560, AT3G54200, AT1G56345, AT3G18815, SK2, APG1, AT1G49260, TPR12, AT1G09026, AT5G11570, AO1, SERAT1;1,
AT3G05990, AT1G30660, AT3G58580, AT2G18210, LBD15, SPK1, UMAMIT2, AT3G05858, AT3G51660, ORS1, AT1G60913, AT2G34020, ERF71, AT5G42700, AT3G60770, AT2G24130, AT1G57660, TBL7, AT5G06940, AT1G12064, AT5G45220, AT2G14860, AT5G49060, AT3G01513, AT1G06550,
AT4G00990, AT5G54300, PLT2, AT5G58375, AT4G16447, AT1G74450, MYB7, COR15B, AT3G53080, SAT32, AT1G49520, KUP10, P4H5, AT1G05380, AT5G16170, NRPB1, AT4G36820, OFP17, GSTU18, AT1G19720, AT1G22767, AT2G21430, EXO70B1, HON4, CPSF73-II,
AT4G31200, PROT2, GRP-3, AT4G23370, TBL1, ATHXK4, SDH7, AT2G44300, ATPXG2, AT3G45935, AT3G10880, AT3G54085, AT3G11680, AT1G23074, APC8, KNAT7, AT1G69100, AT2G22805, AT1G31710, SK41, AT5G60150, AT5G27889, ATCSLB05, HDA15, AT5G48710,
RVE8, AT1G29670, AT1G16858, AT1G54850, TIFY8, AT5G17390, NIT1, CRB, MYB84, AT2G24780, DME, AT5G19590, HEMG2, AT3G51238, AT5G23690, AT3G62180, AT3G46240, AT1G22403, AT3G32896, AT1G55440, AT4G34380, AT5G58150, HB52, AT4G16220, GASA1,
PPCK1, AT4G08351, OASB, AT4G34550, ABCG39, RD2, AT3G29797, CYP94D2, AT1G30730, AT5G01595, AT4G31100, UXS4, AT5G41460, AT3G05060, AT3G49350, AT4G12060, AT4G23882, 5PTASE11, AT2G34310, ARPC3, AT1G47495, AT1G11330, AT2G34190, HK1, AT5G52390,
AT4G06744, LBD26, AT4G18905, AT2G34185, AT2G22942, AT4G30450, RBL6, AT5G17380, AT5G25585, AGP3, RS40, AT2G36650, AT5G63700, SVB, STP12, MYB57, NRPD1A, AT3G19080, PGSIP1, AT4G23205, DPA4, GCL1, NF-YB1, SPL12, JAC1,
AT1G74820, AT5G62865, CPK14, AT4G08790, AT5G03000, AT2G33890, AT4G19970, AT1G26370, AT4G38781, AT2G19385, AT1G55830, CYP704B1, AT5G43403, AT3G52550, AT3G44805, AT1G67350, SOM, AT4G35725, IBH1, AT4G33800, FUT6, UBA1, HRS1, AT4G02450, AT1G09400,
AT2G28200, HMGA, AT3G14960, AT4G36370, AT3G05270, THA1, AT1G06340, AT4G34540, SAUR63, ADF10, AT1G34010, AT5G58990, AT3G29630, AT3G02560, AT5G22670, RANGAP1, RHD3, PE11, AT4G19925, MYB109, AT3G50810, SIP1A, TTN5, AST56, AT5G42120,
TOPP4, UMAMIT36, AT3G11310, AT4G28350, PLP8, CYP94C1, KAN2, ELC, AT1G58225, AT3G47543, AT4G11730, AT2G28940, AT1G02150, AT3G22080, AT1G02700, HTH, AT4G33565, AT5G02615, AT2G27950, MYB105, AT1G29880, AT1G76800, scpl39, PELPK1, AT2G42130,
AT4G02170, AT1G26520, AT3G04525, AT1G07470, FAD6, STS, AT5G58620, AT2G06090, AT1G08950, AT1G07795, HMG, QWRF8, DEG9, AT1G04770, AT5G12240, AT1G63570, AT1G80745, UBP9, AT1G20967, LBD20, SESA4, AT5G66710, LAC3, NRT2.6, AT4G39630,
AT1G77310, AT5G06130, AT3G57340, AT3G21340, AT2G05812, AT1G76600, AT5G01430, AT2G32190, AT2G01330, AT3G09595, GHR1, AT2G23160, LCR46, UREG, AT3G27500, THY-1, AT2G47670, AT1G17430, AT1G12451, AT1G73940, TSM1, AT1G49920, RBL14, MIR863, MRH6,
AT5G01732, AT4G02420, GASA6, MDH, AT1G30300, ATCAD4, AT2G36916, MSD1, SCPL32, CPK20, AT2G26130, AT3G54910, PnsB4, APG5, AT5G04320, AT2G37435, PS1, AT4G35980, AT5G02180, AT1G53801, AT1G02110, AT1G54610, AT1G10120, MORF1, AT1G73890,
AT3G06440, ACA.l, AT5G27330, FLS2, Cpn60beta3, NDT1, AT3G54250, AT4G08550, AT2G38365, STZ, LCR2, C4H, PDF1.2c, AT1G76530, TOC75-IV, LINC2, AT5G18940, AT1G34580, AT2G36770, AT4G14190, MPK1, AT3G17130, AT5G46170, AT5G47980, AT1G74300,
AT1G54670, AT1G15490, AT4G21323, AAPT2, AT1G69760, AT5G58495, AT3G49560, BG1, AT3G12340, SNRK2.9, HIPP25, CYP72A14, AT3G45720, AAP7, AT5G41100, SUFE2, CID5, MYB28, AT4G25692, AT1G11210, AT1G10657, AT2G38630, SP1L4, AT2G45750, AT3G52900,
AT4G26940, AT5G67340, AT1G62680, UMAMIT33, AT1G25370, AT5G51380, AT5G46620, CER2, PDIL1-4, NIP4;2, AT1G71360, CPK4, AT5G53240, TET8, AT5G03560, AT5G66820, AT4G13330, AT3G25030, NSP1, AT5G04238, MIR849, GEA6, AT1G11370, CPSF100, AT2G22880,
PAP1, CRK12, AT1G69000, CAX11, MIPS3, AT3G52070, AT4G29970, AT1G78560, AT5G09310, AT1G62305, AT1G77700, CTF2A, AT2G27270, AT1G20940, SWEET11, CNBT1, AT3G53870, MIR161, AT3G06750, MEE25, AT5G04860, AT2G46915, AT1G52070, AT3G10035, AT1G67910,
ZIF1, AT3G58950, AT2G17760, AAE13, AT2G33360, AT4G11040, IGPD, AT5G08010, ABCI13, AT1G14230, TXND9, emb2191, AT5G10770, LOG2, RSZ21, AT3G07600, AT4G04940, AT1G67025, NCED4, MGL, AT1G65150, NUB, AT3G23930, APPR6, AT3G16210,
AT3G27640, OGG1, AT5G63630, AT3G17626, AT3G60700, AT5G60142, ATERDJ2B, SRO3, FDM5, AT4G34180, AT5G50900, AT5G59105, AT5G57567, AT2G41415, AT4G17250, AT3G17250, MTHFR1, AT3G47550, BAG2, AT1G69470, AT2G04380, AT1G80245, AT3G19340, AT1G28180, AT1G01840,
AT5G62350, AT1G15470, AT3G55790, PUP6, AT3G19895, AT1G63530, AT5G13660, AT2G41150, CHR38, GRP4, AT1G46840, AT2G24240, AT1G19970, DEAR3, AT1G63230, RGF8, AT5G47150, AT1G11660, HTB11, CLE42, H2AXA, AT1G44542, AT2G17830, HUB1, AGL39,
AT1G08360, SCL30, MAP1B, AT1G56720, AT1G62310, LUP5, FRS6, AT5G40070, CCH, NIP1, AT4G20800, AT5G03930, AT3G01690, AT5G40275, AT2G22530, AT1G61430, AGL48, AT1G07750, AT1G21080, GPAT5, UBA 2, AT1G54920, AT4G06599, AT1G53542, AT1G67410,
NAC019, AT4G17080, AT1G72500, AT5G02990, AT2G39960, AT4G22760, TRM26, WRKY71, RR14, AT3G50123, AT1G13130, AT4G02740, AT2G35585, REV3, AT1G23680, AT5G44730, BCAT7, PDH-E1 ALPHA, AT2G20595, AT1G03520, AT3G61270, AT5G24350, AT1G69090, AT5G16740, DLAH,
BFN1, AT1G56045, AT1G51745, AT2G26090, AT5G16920, AT2G25185, SLK2, AT5G67350, UVR3, AT1G67130, MIR398a, AT5G63350, AT4G08210, VTC4, BGL2, AT5G22660, RHA3B, AT4G17670, UBC34, OBE2, AT3G02360, ZIP7, CINV1, AT3G19100, AT5G48500,
FD3, AT3G48760, AT1G52342, AT5G65840, AT3G62040, AT1G75570, PETC, PSS1, AT2G05580, WAVH1, AT5G16500, HVA22D, CESA5, AT1G50510, AT4G21170, SPS2, AT1G04140, AT1G62370, LYK3, AT5G53930, AT5G61330, TSA1, AT3G17800, SPD1, AT4G03410,
AT2G22370, IRX3, AT1G12440, AT4G29980, AT3G59080, AT5G55510, AT4G29035, AT3G04360, AT3G48510, MYB120, AT1G56140, AT3G48480, AT5G11600, AT5G18140, AT5G49430, SPX1, ZIP11, AT2G18560, NHL1, GGT2, AT5G41992, AT3G62990, MIR159a, RKF1, AT1G44970,
TSB1, AT4G32272, AT3G22100, VHA-E2, AT5G26360, SCRL18, AT1G73066, PTAC7, AT4G03723, AT5G59770, DIR1, AT2G26690, AT4G29270, AT2G16200, PRE5, RHA1B, QWRF4, AT4G34265, AT2G44770, AT1G76070, UBP18, LPA1, AT3G11420, XBAT33, AT4G29033,
EMB1290, AT3G11300, AT4G18815, AT5G20890, AT1G11785, AT5G05365, AT1G63522, AT1G18170, AT1G35880, AT1G29520, RALFL32, AT4G09810, RPL12-B, AT4G36680, UGD2, CYP705A9, AT5G49440, CYS2, TUB5, DET1, AT2G34730, AT1G52180, FER3, AT3G57950, SRPK4,
AT3G17890, ANK, AT5G17010, AT5G12440, AT1G60580, AT5G19060, AT3G20390, ADK1, AT3G22436, AT3G16712, IMB1, AT5G15390, AT2G33900, MIR173, MIR171b, AT4G25030, AT1G31490, AT5G23920, mMDH1, AT2G48000, AT4G19480, WNK8, PHT2;1, NAC049, AT4G33865,
AT2G23820, AT4G22485, AT4G19430, AT3G46270, AT4G28330, AT5G12070, UGT84B2, AT3G16880, AT5G11820, PAL2, AT4G38560, AT4G34790, AT3G07010, AT2G47500, AT4G20790, AT3G51320, AT5G09880, CML23, PPX2, AT3G14470, AT1G23650, AT1G29500, AT3G47070, AT2G24205, BPA1,
PHT1;4, AT1G45000, AT4G10510, AT5G17090, AT3G45840, UMAMIT41, AT1G24530, AAE7, AT3G20555, AT1G74250, ZDS, AT4G34800, AT3G11100, NAC6, AT5G62576, AT2G32240, AT1G13200, CDC2, JMJ18, AT3G18900, TOM1, RCY1, AT3G61113, MIR162a, AT1G13750,
YLS5, AT5G67090, ATL2, DPA, WRKY28, RCAR1, NSP4, INP1, AT2G24830, AT5G41470, AT4G02210, UBP3, ACS10, AT2G36860, MIR169b, SSP4b, RAP2.1, AT1G65080, AT3G10415, AT1G11320, MTR4, AT3G50685, AT3G06170, ZFP1, AT3G43840,
ddf2, AT3G48450, MYBC1, ATP-PRT2, AT1G06002, AT4G02200, AT5G51390, AT1G05270, AT4G04190, CA1, NF-YB12, PHO2, CAK4, AT1G48610, AT1G52510, PLA2-ALPHA, AT4G10030, AT5G23830, AT1G80530, CYCB2;4, NAXT1, AT2G14045, AT2G46930, AT2G19300, AT1G62240,
AT5G57760, AT2G47360, AT3G22421, AT5G38760, ABCB9, AT1G74800, AT4G10430, AT2G32295, AT1G01450, AT5G40340, AT5G60650, AT5G52552, AT3G10320, AT2G43470, TPS02, AT1G51970, CUL1, AT3G11320, AT3G16895, AT3G52870, AT1G30720, PEL1, RPA1A, AT4G25690, CIPK8,
AT3G47342, AT5G12460, AT5G42430, ATPMEPCRD, LEA7, CYSD1, SK42, AT4G00695, GDU1, CMPG1, AT4G15260, AT3G15040, AT1G51400, RLT2, AT5G53720, AT5G37690, AT3G46875, AT1G12000, AT1G20540, AT4G19900, RTV1, AT4G21310, CDF1, NDC1, AT3G02320,
MCC1, AT2G05645, AT2G32050, AT4G16195, CYP711A1, AT4G36560, AT1G73580, BGLU41, AT1G48698, AT5G40400, AT3G24190, AT5G25970, IAA15, AT2G37200, AT4G11290, AT1G54820, DIR6, AT5G46270, AT4G33080, IP5PII, CSY5, AT5G38890, AT5G54067, AT2G34580, AT1G80831,
AT1G45231, AT3G66652, AT1G19980, NAC3, AT3G23245, AT2G35430, CYP89A6, AT4G32960, AT5G05720, AT3G07190, AT3G16940, AT3G53560, AT1G49730, AT1G17300, PAO5, AT3G26730, LWD2, AT5G05670, AT2G29290, AT5G54560, nPAP, AT2G17556, FLA2, AT4G16162, AT4G32470,
AT5G66250, AT3G25280, HHP1, FMO GS-OX1, AT4G01023, TOPP6, AT5G52660, AT4G37480, AT5G03030, AT1G08270, AT1G10000, ASP4, CYP84A4, ATR2, AT5G55720, HSFA1E, AT1G59453, CYP71A23, HDG3, AT1G62780, AT3G51700, AT3G53190, PP2-A13, CIP4, NHL2,
LAC17, LOX6, AT3G04140, AT3G51370, CRK18, SHM4, SAUR68, AT1G51035, AT4G12540, LSD1, PME5, AT4G32230, AT5G35735, AT2G22230, PMEPCRF, AT5G51400, AT1G05925, AT5G61570, AT2G19780, AT1G33110, AT3G09570, AT2G43445, AT2G01010, AT4G17390, AT2G36350,
AT3G05080, AT2G26100, DOT1, AT4G30540, AT1G31485, IPP1, AT4G16550, APR1, AT3G07710, AT3G51636, AT3G10590, EMB2761, AT1G23350, AT4G16146, PROPEP3, MYB32, AT2G44120, AT3G13340, IDA, AT5G41490, AT3G01322, PAM68, MED19A, BUBR1, AT2G29810,
TPPB, AT3G02250, AIM1, CASP5, HAT9, AT4G16765, BIO1, SKP1, AT1G15150, MKP2, AT1G49930, AT3G06270, AT5G51840, COL5, AT3G12915, AT1G48195, IVD, AT1G21475, AT3G06390, CYCP2;1, AT1G67920, AT4G31441, AT5G04750, AT5G52550, AT3G22450,
AT4G38300, AT2G29600, AT4G26810, TSB2, AT2G40925, AT1G26730, GI, AT1G77830, AT5G51950, AT1G17960, GSTU4, SWEET4, AT1G22410, AT3G22180, AT2G16870, SAMBA, AT2G43870, MSH4, MEE69, AT5G41580, AT1G58037, CHX24, AT5G54000, AT4G05091, AT3G13660,
PMZ, AT3G46160, AT5G49840, AT1G13640, AT4G33640, LCR27, AT4G20300, AT3G60060, AT3G51190, HEB2, AT3G27570, AT2G22620, AT1G75160, SLAH1, AT4G23120, AT5G23970, AT1G27695, AT3G46630, AT5G38940, AT4G40040, PIFI, AT1G24147, G3Pp1, AT3G06070, WRKY51,
AT5G14360, AT5G01070, AT3G22000, AT3G56740, AT3G45680, BCE2, AT3G15351, CBF2, GTE3, AT4G32030, AT1G09330, AT4G11860, AT2G27315, AT5G15040, PERK6, AT2G02061, AT3G15410, AT2G18720, AT2G46620, GLN1;4, MT1C, SRFR1, AT1G31510, AT3G05150, BRL1,
RRG, AT3G05835, RHM1, AT1G30580, AT3G13437, AT1G56060, DCL3, SMO2-1, AT5G42232, AGD6, AT1G21630, SUVR5, AT4G30040, EDA3, NDL2, AT2G33850, AT2G20500, AT5G50340, AT1G26140, CDPK1, RID3, MYB33, AT1G53200, AT5G41530, AT1G52140,
AT5G61660, EDA21, AT1G52910, AT1G18830, VIIIB, AT5G65535, AT1G62333, RABA6a, TON1A, AT3G24740, HUA1, AT3G22810, CYP81D11, AT5G40155, AT5G07225, AT1G74730, AT5G38810, WAK1, DDB1A, AT2G32110, AT5G65533, AT5G37840, AT3G14560, AT1G80150, AT5G01225,
AT5G33370, AT3G07920, VPS54, ATA1, AT3G14320, ARI1, AT2G03320, RABA5b, NUC-L1, AT4G15240, SETH6, AT2G30680, KAT5, AT5G67455, HTA11, RALFL30, AT1G03920, AT2G32750, GSTL3, ADPG1, AT5G27530, CYP96A11, AT3G54740, APO1, AT2G36410,
DL3, AT3G02160, CYP735A2, ARR7, AT3G28440, AT1G42440, CYP78A10, TPR2, AT5G66550, AT1G13410, PME3, AT5G09820, AAC2, MLP168, AT2G36500, OXP1, AT1G58090, AT4G30470, SD2-5, GALS2, LOG5, GH9B13, PLP5, MYB115, AT5G22390,
PD1, DAD2, WRKY49, PDLP7, AT3G50690, FUT12, AT3G14380, SWEET13, AT2G34480, CDC20.2, AT4G37483, AT3G56360, AT4G18250, AT2G37500, AT1G61700, FBH4, AT3G12260, AT1G72230, AT1G58220, AT3G59890, AT1G17450, OFP14, CLE19, AT1G58245, IAA20,
G2484-1, ECP63, GIS, AT3G63090, AT3G61715, AT5G10060, MSP2, AT5G25990, AT3G45620, AT1G64600, MIR835, AT4G13960, AT5G50423, AT1G08870, AT5G35698, PER4, ZIP9, KCS16, AT3G62120, AT3G25855, AT5G27890, CCD7, AT3G04000, AT3G30370, GPK1,
MYB2, AT1G10530, PCK1, AT1G80950, ZF2, AT3G02315, AT3G28420, U2AF35B, RNR2A, AT2G40116, GRF3, GPX5, SCR, AT4G13540, SAPX, GSTF10, RUS1, AT3G09990, AT5G61680, AT1G07760, NF-YA6, AT1G32928, AT1G65481, PCL1, AT4G30750,
AT1G53290, ABCG23, AT1G29530, AT5G66580, AT3G23300, EMB3136, AT1G45242, AT1G69170, HDA9, AT5G63960, AT5G54531, AT5G37240, AT1G27890, OPR3, AT5G50801, SWEET7, PUT1, EIN2, NPG1, KEA4, WRI4, SCP2, AT5G53920, AT1G30780, MYB20,
AT3G25160, AT4G11355, PUB17, RFC1, AT1G10140, DMS3, AT5G49525, AT1G58060, MTHFR2, AT1G12460, AT5G65380, AT5G67610, AT2G46550, TRN2, AT3G55750, AT5G57370, ATE2F2, AT3G50400, GLR2.6, AT5G26160, PES1, iqd21, AT2G46250, AT1G15010, AT2G44090,
AT4G37710, AT5G11460, AT2G19360, AT3G26990, bZIP42, AIP2, ACLA-2, AT5G26731, AHP3, AT4G09110, PP2C5, AT2G24545, EDA25, AT1G56233, BIO2, AT1G15600, AT3G62850, AT5G18770, eIFiso4G1, AT1G05450, AT3G49055, IMPA-5, AT1G52680, MYB43, CAM9,
AT1G11850, RABA3, AT2G29210, AMSH3, AT5G44360, AT4G23000, AT3G56840, AT1G64910, AT4G36988, AOP3, APG10, SPL7, AT5G32450, AT4G03827, AT2G14460, OTS2, AT5G51570, CAB3, scpl30, AT1G18820, MEF21, AT1G19190, AT5G42223, AT2G21120, AT4G31420,
MCCA, AT4G33830, AT1G60570, AT5G39230, AT5G05795, AT5G02850, AT5G01170, AT4G28340, SRO2, AT4G39810, FRA1, ABCB11, PIN6, AT1G61150, EXPA4, AT1G31935, AT5G50000, EIF4G, AT4G08345, AT5G09210, AT4G23910, AT5G65290, AT4G12530, AT1G28281, ARG1,
AT1G31550, MPK19, AT3G59940, FAR6, TRM3, AT5G05960, AGL24, AT1G14430, CHX25, AT4G01335, GA2OX6, DEG15, AT5G20200, AT5G25920, AT4G03820, AT1G80470, AT2G20320, AT5G44970, CXE18, rps15ab, AT5G25550, AT3G41762, AT4G27415, LAP5, AT4G36770,
AT1G46984, AT2G28870, AT5G45020, AT4G10080, AT1G56350, EMB2816, AT3G19460, PSAH-1, AT5G61830, UPS4, AT2G14206, AT4G08800, AT4G19940, AT3G24180, AT1G34040, AT4G12650, CBL1, AIRP2, AT1G16022, AT2G03821, ARSK1, WRKY24, ECHIA, AT4G22000, AT5G37150,
AT5G43211, AT5G12040, AT1G79150, AT1G11040, GolS6, AT5G50180, AT5G15420, APC6, AAE2, MYB80, AT4G14920, MSL4, KCS1, AT4G25433, AFB5, LYM3, AT2G34186, AT1G50820, AT1G14630, AT3G43750, AT2G39110, AGL91, PBL1, AT3G12760, AT5G01881,
CYSD2, ARF1, AT3G03272, AT2G32487, TCH3, AT3G11930, DGR1, AT1G27461, AT1G49800, SUT2, AT2G17710, AT3G55170, AR781, AT2G47640, AT5G44380, AT1G03640, SPL11, EMP1, AT2G22070, ADF7, DRL1, AT2G21340, AT4G29020, AT1G03350, AT2G21990
